# increased startle reflex

Organism: Mus musculus (genes given as human orthologs)
Source: Harmonizome dataset MPO Gene-Phenotype Associations
Set type: phenotype
Association: gene-phenotype associations from phenotyping studies of knockout mice
Measurement: association by various assays depending on phenotype

reduced threshold or more severe reflex response to variable stimuli, often auditory; usually measured by amplitude of whole body flinch (Mammalian Phenotype Ontology, MP_0001488)

Genes (77):
LOC102724788, GRIN2A, ADRA2C, NPC1, PACS2, NXPH3, LIMK2, GNA11, ELMOD1, FIGN, PSEN1, APOE, BRPF1, SACK1G, SEMA5B, MTARC2, KCNA1, GRIN2B, CACNB4, MARCHF9, EPM2A, STX1A, WTAP, KCNJ12, TBC1D2B,
CAPN5, CNTNAP4, GRIK5, DRD1, FMR1, SYNGAP1, CTNNA2, MAT2A, AFM, SLC17A7, UCN, PPARGC1A, EHMT1, MID1, GABRA3, TTLL4, SLC6A1, GRIN2D, RETREG3, GLRA1, B3GALT2, BABAM2, HBP1, ABCA2, CHRNA9,
OTOP3, GSTA3, PHYKPL, MRO, MECOM, FAM117B, RLN3, STARD10, FBXO11, SRR, PREX2, TRPC3, SLC2A3, PARL, RBFOX3, ALDH3A2, GRIN1, CPLX2, PTGER1, SEPTIN5, ZIC2, GABRA1, NUP88, PREP, GNG7,
ATF7, GLRB

Link: http://www.informatics.jax.org/searches/Phat.cgi?id=MP:0001488
